GO term: mRNA branch site recognition
Species: Schizosaccharomyces pombe
Database: Gene Ontology annotations
Description: Recognition of the pre-mRNA branch site sequence by components of the assembling spliceosome.
Identifier: GO:0000348
Synonyms: nuclear mRNA branch site recognition
Parent terms: is a protein-RNA complex assembly; part of spliceosomal complex assembly
Aspect: biological process
Evidence codes: TAS traceable author statement

Genes annotated directly (1):
- bpb1 (zinc finger-splicing factor Bpb1): involved in, TAS PMID:26167880
